Organism: Sus scrofa
Source: Gene Ontology annotations
Aspect: biological process
Evidence codes: IBA biological aspect of ancestor

Genes annotated directly (1):
- BCKDHB (branched chain keto acid dehydrogenase E1 subunit beta): involved in, IBA

Further genes annotated to more specific terms (26):
SFRP1, NFKBIZ, HLCS, OGT, BGLAP, CDKN2D, MTOR, VDR, KAT2B, RPS6KB1, GAS6, CDON, NCOA3, POSTN, NCOA1, MAT2A, MLXIPL, PIM1, KYNU, METTL1, SPP1, PDK2, SAMTOR, PLD1, CYP24A1,
FES

GO term: response to nutrient
Any process that results in a change in state or activity of a cell or an organism (in terms of movement, secretion, enzyme production, gene expression, etc.) as a result of a nutrient stimulus.
Identifier: GO:0007584
Synonyms: response to nutrients
Parent terms: is a response to nutrient levels; is a response to chemical
Child terms with annotated genes: cellular response to nutrient (19); response to vitamin (16)
